Organism: Sus scrofa
Source: Gene Ontology annotations
Aspect: molecular function
Evidence codes: IEA electronic annotation

Genes annotated directly (1):
- ABCD1 (ATP binding cassette subfamily D member 1): enables, IEA

GO term: ABC-type fatty-acyl-CoA transporter activity
Catalysis of the reaction ATP + H2O + fatty acyl CoA(Side 1) = ADP + phosphate + fatty acyl CoA(Side 2). A fatty acyl CoA group is any acyl group derived from a fatty acid with a coenzyme A group attached to it.
Identifier: GO:0015607
Synonyms: ABC-type fatty-acyl-CoA transporter
Parent terms: is a organophosphate ester transmembrane transporter activity; is a nucleobase-containing compound transmembrane transporter activity; is a ATPase-coupled lipid transmembrane transporter activity; is a ABC-type transporter activity; is a sulfur compound transmembrane transporter activity
